decreased protein localization to plasma membrane at cell division site during vegetative growth
Schizosaccharomyces pombe, PomBase single-locus phenotype annotations

A cell phenotype observed in the vegetative growth phase of the life cycle in which the localization of a protein to the plasma membrane surrounding the cell division site is decreased.

Identifier: FYPO:0005290
Synonyms: decreased protein localisation to plasma membrane at cell division site during vegetative growth; reduced protein localization to plasma membrane at cell division site during vegetative growth
Parent terms: is a abnormal protein localization to plasma membrane at cell division site during vegetative growth

Genes whose perturbation gives this phenotype (3):
- imt3 (mannosyltransferase Imt3): imt3delta (deletion, microscopy) PMID:37792890
- imt1 (inositol phosphorylceramide mannosyltransferase activity Imt1): imt1delta (deletion, microscopy) PMID:37792890
- imt2 (mannosyltransferase Imt2): imt2delta (deletion, microscopy) PMID:37792890
